Gene set: abnormal adaptive immunity
Species: Mus musculus (genes given as human orthologs)
Database: Harmonizome dataset MPO Gene-Phenotype Associations
Description: anomaly in the function of the response of antigen-specific lymphocytes to antigen, including the development of immunological memory (Mammalian Phenotype Ontology, MP_0002420)
Link: http://www.informatics.jax.org/searches/Phat.cgi?id=MP:0002420
Set type: phenotype
Association: gene-phenotype associations from phenotyping studies of knockout mice
Measurement: association by various assays depending on phenotype

Genes (1159):
ABCA1, ABCC1, ABCG1, ABL1, ACKR4, ACP5, ACTN4, ADA, ADAM17, ADCY9, ADCYAP1, ADGRE1, ADIPOQ, ADORA2B, ADORA3, ADRB2, AHNAK, AHR, AICDA, AIM2, AIRE, AKAP13, AKR1A1, ALOX5, ALOX5AP,
AMPD3, ANGPTL2, ANPEP, ANXA1, ANXA5, AOC3, APBA3, APLF, APOBEC3B, APOE, APPL1, ARG1, ARHGAP15, ARHGDIB, ARHGEF1, ARHGEF2, ARHGEF5, ARHGEF6, ARID3A, ARIH2, ARRB2, ASH1L, ASXL1, ATF2, ATF3,
ATG16L1, ATM, ATP11C, AVPR1A, AZI2, B2M, B3GNT2, B3GNT5, B4GALT1, BACH2, BAD, BAG4, BANK1, BATF, BATF3, BBC3, BBS4, BBX, BCL10, BCL11B, BCL2, BCL2A1, BCL2L1, BCL2L11, BCL3,
BCL6, BCL6B, BCLAF1, BCR, BHLHE40, BHLHE41, BIRC2, BIRC3, BIRC6, BLM, BLNK, BLOC1S3, BLOC1S6, BMAL1, BMF, BMPR2, BRAF, BST1, BTK, BTLA, BUB1B, C1QBP, C1QTNF3, C3, C3AR1,
C5AR1, CABIN1, CACNB3, CACNB4, CADM1, CAMK2G, CAPG, CAPN1, CARD11, CARD9, CARMIL2, CASP2, CASP3, CASP4, CASP9, CAV1, CBL, CBLB, CBX5, CCBE1, CCDC171, CCDC86, CCL1, CCL11, CCL13,
CCL17, CCL3L3, CCL5, CCN3, CCND3, CCR1, CCR10, CCR2, CCR3, CCR4, CCR5, CCR6, CCR7, CCRL2, CD14, CD151, CD180, CD19, CD1D, CD200, CD200R1, CD207, CD22, CD226, CD244,
CD247, CD27, CD274, CD276, CD28, CD2AP, CD300A, CD300C, CD300LF, CD36, CD37, CD38, CD3E, CD3G, CD4, CD40, CD40LG, CD44, CD47, CD48, CD5, CD68, CD69, CD7, CD70,
CD72, CD74, CD79A, CD79B, CD80, CD81, CD83, CD84, CD86, CD8A, CD8B, CD93, CDH17, CDH5, CDK6, CDKN1A, CDKN1B, CDKN2C, CEBPB, CEBPE, CEBPG, CFH, CGAS, CH25H, CHD7,
CHI3L1, CHRM1, CHRNA4, CHRNA7, CHRNB2, CHST2, CHST4, CHUK, CIITA, CISH, CLCN2, CLCN3, CLCN7, CLEC4D, CLEC4E, CLEC4F, CLEC6A, CLEC7A, CLEC9A, CLIC4, CLK1, CLNK, CLPP, CMA1, CMKLR1,
CNMD, CNN2, CNPY3, CNR2, COL1A1, COMMD3-BMI1, COPS6, CORO1A, CPA3, CR2, CRH, CRLF2, CRTAM, CRY2, CSF1, CSF1R, CSF2, CSF2RB, CSF3, CSF3R, CSPG4, CTLA4, CTNNB1, CTSC, CTSE,
CTSK, CTSS, CTSV, CTTN, CX3CR1, CXCL10, CXCL12, CXCL13, CXCL6, CXCL9, CXCR2, CXCR3, CXCR4, CXCR5, CYBA, CYBB, CYLD, CYP11A1, CYP7B1, CYSLTR1, CYSLTR2, CYTIP, DAPP1, DBNL, DCK,
DCLRE1C, DCSTAMP, DDIT3, DEF6, DGKZ, DHRS4, DHX58, DIAPH1, DKK3, DLK1, DLL1, DMTF1, DNMT3B, DOCK2, DOCK3, DOCK8, DOK1, DOK2, DSG3, DSG4, DTNBP1, DTX1, DUSP1, DUSP10, DUSP2,
DUSP4, E2F1, E2F2, EBAG9, EBF1, ECM1, EDIL3, EEF1A2, EFS, EGR1, EIF2AK2, EIF2AK4, ELANE, ELF1, ELF4, ENTPD1, EPHB6, ERAP1, ERCC1, ERO1A, ESAM, ESR1, ETS1, EVL, EXO1,
F11R, F2RL1, F3, FADS2, FAIM, FARP2, FAS, FASLG, FASTK, FBLIM1, FBN1, FCAMR, FCER1A, FCER1G, FCER2, FCGR1A, FCGR2A, FCGR2B, FCGRT, FCMR, FCRLA, FCRLB, FES, FFAR2, FGFR3,
FGG, FKBP11, FLG, FLI1, FLOT1, FLT1, FLT3, FLT3LG, FNIP1, FOS, FOSL2, FOXN1, FOXO3, FOXP1, FOXP3, FOXQ1, FPR1, FPR2, FSCN1, FUS, FUT4, FUT7, FYB1, FYN, G6PC2,
G6PC3, GAB2, GABPB2, GADD45A, GADD45B, GADD45G, GALC, GALNT1, GAP43, GAPT, GBP3, GBP5, GCNT1, GCNT3, GFI1, GIMAP1-GIMAP5, GIMAP4, GIT2, GJA1, GLB1, GNA11, GNAI2, GNAI3, GNPTAB, GON4L,
GPR132, GPR15, GPR183, GPR34, GPR55, GPR65, GPR68, GPR84, GPSM3, GRAP, GRK6, GRN, GSN, GZMA, GZMB, H2AX, HAVCR1, HAVCR2, HAX1, HCK, HCLS1, HCST, HDAC6, HEXB, HIVEP3,
HLA-A, HLA-DMA, HLA-DOA, HLA-DQA1, HLA-DQB1, HLA-E, HLA-G, HMGN5, HNRNPD, HNRNPLL, HOXC4, HPGDS, HPS1, HR, HRH1, HRH4, HSD17B11, HSH2D, HSP90AA1, HSPB1, HVCN1, ICA1, ICAM1, ICAM2, ICOS,
ICOSLG, ID3, IDO1, IDO2, IDUA, IER3, IFI30, IFIH1, IFITM1, IFNAR1, IFNAR2, IFNB1, IFNG, IFNGR1, IFNGR2, IFT38, IGHD, IGHG1, IGHM, IGKC, IGLL1, IKZF1, IKZF3, IL10, IL10RA,
IL12A, IL12B, IL12RB1, IL12RB2, IL13, IL13RA1, IL13RA2, IL15, IL15RA, IL16, IL17A, IL17F, IL17RA, IL17RB, IL18, IL18R1, IL18RAP, IL1B, IL1R1, IL2, IL20RB, IL21, IL21R, IL23A, IL23R,
IL25, IL27, IL27RA, IL2RA, IL2RB, IL2RG, IL3, IL31RA, IL33, IL33R, IL34, IL4, IL4R, IL5, IL5RA, IL6, IL6R, IL6ST, IL7R, IL9R, IMPDH1, INCA1, ING1, INPP5D, IRAK2,
IRAK3, IRAK4, IRF1, IRF2, IRF4, IRF5, IRF7, IRF8, IRS1, ITFG2, ITGA4, ITGA6, ITGAD, ITGAL, ITGAM, ITGAX, ITGB2, ITGB3, ITGB7, ITK, ITPKB, JAK1, JAK3, JCHAIN, JDP2,
JMJD6, JUND, KCNN4, KDM6B, KDM8, KIFAP3, KIT, KLF13, KLHL6, KLRK1, KMT2E, KSR1, LAG3, LAIR1, LAMA2, LAPTM5, LAT, LAT2, LAX1, LBP, LBR, LCK, LCN2, LCP1, LCP2,
LECT2, LEP, LEPR, LGALS3, LGMN, LIF, LIG4, LILRB3, LILRB4, LIMD1, LITAF, LPAR2, LRFN2, LRRK1, LSP1, LTA, LTA4H, LTB, LTB4R, LTB4R2, LTBR, LTC4S, LY75, LY86, LY9,
LY96, LYN, LYST, MADCAM1, MALT1, MAN2A1, MAN2C1, MAP2K3, MAP2K6, MAP3K14, MAP3K2, MAP3K4, MAP3K8, MAP4K1, MAP4K3, MAP4K5, MAPK14, MAPK3, MAPK8, MAPK9, MAPKAPK2, MARCHF1, MARCHF7, MARCKSL1, MARCO,
MARK2, MAVS, MBP, MBTPS1, MCAM, MCL1, MCOLN1, MCPH1, MDC1, MDK, MDM2, MDM4, MEFV, MEP1A, MEPE, MERTK, MFGE8, MGAT5, MILR1, MIR142, MIR150, MIR155, MIR223, MITF, MLKL,
MME, MMP12, MMP14, MMP19, MMP24, MMP28, MMP3, MMP7, MMP9, MOG, MPO, MPP1, MPZ, MR1, MRC1, MRE11, MS4A1, MS4A2, MSH2, MSR1, MST1, MST1R, MTA2, MTA3, MTOR,
MTSS1, MUC5B, MXD1, MXI1, MYBL1, MYC, MYCL, MYD88, MYH9, MYO1F, MYO1G, MYO6, MYO9B, MYSM1, NBR1, NCEH1, NCF1, NCF4, NCKAP1L, NCOA3, NCR1, NDFIP1, NDRG1, NDST2, NEDD4,
NEDD9, NEIL3, NF1, NFAT5, NFATC1, NFATC2, NFATC2IP, NFE2L2, NFIL3, NFKB1, NFKB2, NFKBIA, NFKBID, NFKBIE, NFKBIZ, NHEJ1, NINJ1, NIPAL3, NKX2-3, NLRC4, NLRC5, NLRP1, NLRP10, NLRP12, NLRP3,
NLRP6, NLRX1, NME2, NOD1, NOD2, NOS1, NOS2, NOS3, NOTCH1, NPC1, NPC2, NPR1, NPY1R, NR3C1, NRP1, NSMAF, NTAN1, NUP98, OCA2, ORAI1, OTUD7B, OXSR1, P2RX4, P2RX7, P2RY6,
PACSIN1, PADI2, PADI4, PAK1, PANX1, PARL, PARP1, PARP14, PAWR, PAX5, PCGF2, PCNA, PCTP, PDCD1, PDCD1LG2, PDE4B, PDE4D, PDLIM2, PECAM1, PELI1, PELI3, PERP, PFDN1, PGAP3, PGF,
PGLYRP1, PGLYRP2, PHEX, PIGR, PIK3AP1, PIK3C2A, PIK3CD, PIK3CG, PIK3R1, PIK3R5, PILRA, PIM1, PIM2, PIP5K1B, PITX3, PKN1, PKNOX1, PLA2G10, PLA2G15, PLA2G2D, PLA2G3, PLA2G4A, PLA2G5, PLAC8, PLAT,
PLAU, PLAUR, PLCB2, PLCG2, PLCL2, PLD2, PLEC, PLG, PLXNA1, PMS2, PNLIPRP2, PNP, POLB, POLH, POLM, POLQ, POMT1, PON2, POU2AF1, POU2F2, PPARG, PPBP, PPIA, PPM1D, PPP3CA,
PPP3CB, PPT1, PRAM1, PRAP1, PRDX1, PREX1, PRF1, PRKAB1, PRKCB, PRKCD, PRKCE, PRKCH, PRKCQ, PRKD2, PRKDC, PRMT8, PRPSAP2, PSAP, PSMB10, PSMB11, PSMB8, PSME2, PSTPIP1, PSTPIP2, PTAFR,
PTGDR, PTGDR2, PTGDS, PTGER1, PTGER2, PTGER3, PTGER4, PTGES, PTGES2, PTGS2, PTK2B, PTN, PTPN13, PTPN22, PTPN6, PTPN9, PTPRC, PTPRCAP, PTPRE, PTTG1, PTX3, PVR, PYCARD, RAB27A, RABGEF1,
RABGGTA, RAC2, RAD50, RAG1, RAG2, RAP1A, RASA4, RASGRP1, RASGRP3, RASGRP4, RASSF5, RC3H1, RC3H2, RCAN1, REG3G, REL, RELA, RELB, RETNLB, REV1, REV3L, RFTN1, RFX5, RGS1, RGS13,
RGS16, RGS2, RGS3, RHBDD3, RHBDF2, RHOG, RHOH, RIF1, RIGI, RIOX2, RIPK2, RNASEL, RNF128, RNF168, RNF19B, RNF8, RO60, ROCK1, RORA, RORC, RPL22, RRAS2, RSAD2, RUNX1, RUNX3,
RUVBL2, RXRA, S100A4, S100A9, S1PR1, S1PR2, S1PR3, S1PR5, SAC3D1, SAMSN1, SARM1, SASH3, SATB1, SBNO2, SCARF1, SDC1, SELE, SELENOK, SELL, SELP, SELPLG, SEMA3A, SEMA4A, SEMA4B, SEMA4D,
SERPINB1, SERPINB4, SERPINB9, SERTAD2, SFN, SFTPD, SGMS2, SGPL1, SH2B2, SH2D1A, SH2D1B, SH2D2A, SH2D3C, SH3BP2, SHARPIN, SIAE, SIGIRR, SIGLEC1, SIGLEC10, SIGLEC8, SIGLEC9, SIRPA, SIRT1, SIT1, SKAP1,
SKAP2, SKIL, SLAMF1, SLAMF6, SLAMF7, SLAMF8, SLC29A3, SLC35C1, SLC37A4, SLC40A1, SLC4A2, SLC7A11, SLPI, SMAD3, SMAD7, SMPD1, SNX5, SOCS1, SOCS2, SOX13, SPHK2, SPI1, SPIB, SPIC, SPN,
SPNS2, SPP1, SPPL2A, SPRED1, SPTA1, SQSTM1, SSTR4, ST14, ST3GAL4, ST3GAL6, ST6GAL1, ST8SIA1, STAT1, STAT2, STAT3, STAT4, STAT5A, STAT5B, STAT6, STIM1, STING1, STK10, STK17B, STK4, STUB1,
STX11, STXBP2, SUCNR1, SUCO, SUV39H1, SWAP70, SYK, SYTL1, TACR1, TANK, TAP1, TAP2, TAPBP, TAX1BP1, TBC1D10C, TBK1, TBX21, TBXA2R, TCF4, TCF7, TCIRG1, TERC, TESPA1, TFF2, TGFB2,
TGM2, THBD, THEMIS, THRA, THRB, TIA1, TICAM1, TIGIT, TIMD4, TIPE2, TIRAP, TLR1, TLR2, TLR3, TLR4, TLR5, TLR6, TLR7, TLR8, TLR9, TMEM109, TMEM79, TNF, TNFRSF11B, TNFRSF13B,
TNFRSF13C, TNFRSF14, TNFRSF18, TNFRSF1A, TNFRSF1B, TNFRSF21, TNFRSF25, TNFRSF4, TNFRSF9, TNFSF10, TNFSF13, TNFSF13B, TNFSF14, TNFSF15, TNFSF4, TNFSF9, TNIP1, TNIP2, TOB2, TOX, TP53, TP53BP1, TP53BP2, TP73, TPP2,
TPSAB1, TRADD, TRAF1, TRAF2, TRAF3, TRAF3IP2, TRAF4, TRAF5, TRAF6, TREX1, TRIB3, TRIM21, TRIM27, TRIP10, TRPM2, TRPM4, TRPM7, TRPV2, TSC22D3, TSLP, TSPAN32, TUB, TWSG1, TXNIP, TYK2,
TYROBP, UBD, UBE2N, UCP2, UNC13D, UNC93B1, UNG, USP4, UXS1, VAMP8, VAV1, VAV2, VDR, VIM, VIPR2, VPS54, WAS, WDR1, WIPF1, WWOX, XCL1, XCR1, XPA, XRCC5, XRCC6,
ZAP70, ZBTB32, ZBTB46, ZBTB7B, ZC3H12A, ZC3H12D, ZEB1, ZFP36, ZNF318
